Organism: Homo sapiens
Source: Rat Genome Database disease ontology annotations
Evidence codes: EXP inferred from experiment; IAGP association of genotype and phenotype; ISS sequence or structural similarity

Genes annotated directly (1):
- CRTAP (cartilage associated protein): EXP from CTD; IAGP from ClinVar; IAGP from OMIM; 10 more

Disease: osteogenesis imperfecta type 7
An osteogenesis imperfecta that has material basis in mutation in the CRTAP gene on chromosome 3p22.
Identifier: DOID:0110337
Synonyms: OI2B; OI7; OI, Type VII; Osteogenesis imperfecta, perinatal lethal, autosomal recessive; osteogenesis imperfecta, type 2B; osteogenesis imperfecta, type IIB
Parent terms: is a autosomal recessive disease; is a osteogenesis imperfecta
